# MHC class I receptor activity

Organism: Homo sapiens
Source: Harmonizome dataset GO Molecular Function Annotations 2023
Set type: molecular function
Association: gene-molecular function associations from curated gene annotations
Measurement: association by literature curation

Combining with an MHC class I protein complex to initiate a change in cellular activity. Class I here refers to classical class I molecules. (Gene Ontology, GO_0032393)

Genes (12):
- LILRP2 (leukocyte immunoglobulin-like receptor pseudogene 2)
- CD160 (CD160 molecule)
- LILRA4 (leukocyte immunoglobulin like receptor A4)
- KIR3DS1 (killer cell immunoglobulin like receptor, three Ig domains and short cytoplasmic tail 1)
- LILRA2 (leukocyte immunoglobulin like receptor A2)
- LILRA3 (leukocyte immunoglobulin like receptor A3)
- LILRB1 (leukocyte immunoglobulin like receptor B1)
- MR1 (major histocompatibility complex, class I-related)
- LILRA1 (leukocyte immunoglobulin like receptor A1)
- LILRB2 (leukocyte immunoglobulin like receptor B2)
- KLRF1 (killer cell lectin like receptor F1)
- LILRB4 (leukocyte immunoglobulin like receptor B4)

Link: http://amigo.geneontology.org/amigo/term/GO:0032393
